GO0060047 heart contraction
Mus musculus, miEAA, miRWalk GO mature

microRNAs (7):
- mmu-miR-340-5p
- mmu-miR-301b-3p
- mmu-miR-124-3p
- mmu-miR-1a-3p
- mmu-miR-425-5p
- mmu-miR-133a-3p
- mmu-miR-149-5p
